# resistance to chemicals: decreased (cobalt dichloride)

Organism: Saccharomyces cerevisiae S288C
Source: Saccharomyces Genome Database phenotype annotations

Genes whose perturbation gives this phenotype (154):
- VMA2: null, homozygous diploid, systematic mutation set, cobalt sensitive relative to wt PMID:31904504
- VPS28: null, homozygous diploid, systematic mutation set, cobalt sensitive relative to wt PMID:31904504
- RAD6: null, homozygous diploid, systematic mutation set, cobalt sensitive relative to wt PMID:31904504
- DOA1: null, homozygous diploid, systematic mutation set, cobalt sensitive relative to wt PMID:31904504
- YEH2: null, homozygous diploid, systematic mutation set, cobalt sensitive relative to wt PMID:31904504
- UME1: null, homozygous diploid, systematic mutation set, cobalt sensitive relative to wt PMID:31904504
- MGA2: null, homozygous diploid, systematic mutation set, cobalt sensitive relative to wt PMID:31904504
- POL32: null, homozygous diploid, systematic mutation set, cobalt sensitive relative to wt PMID:31904504
- VPS65: null, homozygous diploid, systematic mutation set, cobalt sensitive relative to wt PMID:31904504
- SND2 (Snd2p): null, homozygous diploid, systematic mutation set, cobalt sensitive relative to wt PMID:31904504
- NCS6 (Ncs6p): null, homozygous diploid, systematic mutation set, cobalt sensitive relative to wt PMID:31904504
- PHO85: null, homozygous diploid, systematic mutation set, cobalt sensitive relative to wt PMID:31904504
- NUP170: null, homozygous diploid, systematic mutation set, cobalt sensitive relative to wt PMID:31904504
- SLX8: null, homozygous diploid, systematic mutation set, cobalt sensitive relative to wt PMID:31904504
- CLG1: null, homozygous diploid, systematic mutation set, cobalt sensitive relative to wt PMID:31904504
- SWD1: null, homozygous diploid, systematic mutation set, cobalt sensitive relative to wt PMID:31904504
- SPT4: null, homozygous diploid, systematic mutation set, cobalt sensitive relative to wt PMID:31904504
- NRK1: null, homozygous diploid, systematic mutation set, cobalt sensitive relative to wt PMID:31904504
- UBC13: null, homozygous diploid, systematic mutation set, cobalt sensitive relative to wt PMID:31904504
- SAM37 (SAM complex subunit SAM37): null, homozygous diploid, systematic mutation set, cobalt sensitive relative to wt PMID:31904504
- RPL22A: null, homozygous diploid, systematic mutation set, cobalt sensitive relative to wt PMID:31904504
- RPL14A (60S ribosomal protein eL14 RPL14A): null, homozygous diploid, systematic mutation set, cobalt sensitive relative to wt PMID:31904504
- ARC18: null, homozygous diploid, systematic mutation set, cobalt sensitive relative to wt PMID:31904504
- YIR016W: null, homozygous diploid, systematic mutation set, cobalt sensitive relative to wt PMID:31904504
- PEX30: null, homozygous diploid, systematic mutation set, cobalt sensitive relative to wt PMID:31904504
- SKI2: null, homozygous diploid, systematic mutation set, cobalt sensitive relative to wt PMID:31904504
- YDR442W: null, homozygous diploid, systematic mutation set, cobalt sensitive relative to wt PMID:31904504
- RIE1: null, homozygous diploid, systematic mutation set, cobalt sensitive relative to wt PMID:31904504
- KRE1: null, homozygous diploid, systematic mutation set, cobalt sensitive relative to wt PMID:31904504
- SEC22: null, homozygous diploid, systematic mutation set, cobalt sensitive relative to wt PMID:31904504
- SNF5: null, homozygous diploid, systematic mutation set, cobalt sensitive relative to wt PMID:31904504
- RPS25A: null, homozygous diploid, systematic mutation set, cobalt sensitive relative to wt PMID:31904504
- SFP1: null, homozygous diploid, systematic mutation set, cobalt sensitive relative to wt PMID:31904504
- MMO1: null, homozygous diploid, systematic mutation set, cobalt sensitive relative to wt PMID:31904504
- CUE1: null, homozygous diploid, systematic mutation set, cobalt sensitive relative to wt PMID:31904504
- VPS1: null, homozygous diploid, systematic mutation set, cobalt sensitive relative to wt PMID:31904504
- CLN2 (cyclin CLN2): null, homozygous diploid, systematic mutation set, cobalt sensitive relative to wt PMID:31904504
- VPS51: null, homozygous diploid, systematic mutation set, cobalt sensitive relative to wt PMID:31904504
- VMA16: null, homozygous diploid, systematic mutation set, cobalt sensitive relative to wt PMID:31904504
- VMA21: null, homozygous diploid, systematic mutation set, cobalt sensitive relative to wt PMID:31904504
- KGD4: null, homozygous diploid, systematic mutation set, cobalt sensitive relative to wt PMID:31904504
- SPF1: null, homozygous diploid, systematic mutation set, cobalt sensitive relative to wt PMID:31904504
- CDC50: null, homozygous diploid, systematic mutation set, cobalt sensitive relative to wt PMID:31904504
- XRS2: null, homozygous diploid, systematic mutation set, cobalt sensitive relative to wt PMID:31904504
- YVH1: null, homozygous diploid, systematic mutation set, cobalt sensitive relative to wt PMID:31904504
- NHX1 (bifunctional K:H/Na:H antiporter NHX1): null, homozygous diploid, systematic mutation set, cobalt sensitive relative to wt PMID:31904504
- CSS2: null, homozygous diploid, systematic mutation set, cobalt sensitive relative to wt PMID:31904504
- YMR265C: null, homozygous diploid, systematic mutation set, cobalt sensitive relative to wt PMID:31904504
- DBF2: null, homozygous diploid, systematic mutation set, cobalt sensitive relative to wt PMID:31904504
- YML012C-A: null, homozygous diploid, systematic mutation set, cobalt sensitive relative to wt PMID:31904504
- NCL1: null, homozygous diploid, systematic mutation set, cobalt sensitive relative to wt PMID:31904504
- HIR1: null, homozygous diploid, systematic mutation set, cobalt sensitive relative to wt PMID:31904504
- ADO1: null, homozygous diploid, systematic mutation set, cobalt sensitive relative to wt PMID:31904504
- API2: null, homozygous diploid, systematic mutation set, cobalt sensitive relative to wt PMID:31904504
- YPL102C: null, homozygous diploid, systematic mutation set, cobalt sensitive relative to wt PMID:31904504
- CSM4: null, homozygous diploid, systematic mutation set, cobalt sensitive relative to wt PMID:31904504
- VMA10: null, homozygous diploid, systematic mutation set, cobalt sensitive relative to wt PMID:31904504
- YJL107C: null, homozygous diploid, systematic mutation set, cobalt sensitive relative to wt PMID:31904504
- YNL296W: null, homozygous diploid, systematic mutation set, cobalt sensitive relative to wt PMID:31904504
- YCL007C: null, homozygous diploid, systematic mutation set, cobalt sensitive relative to wt PMID:31904504
- GCS1: null, homozygous diploid, systematic mutation set, cobalt sensitive relative to wt PMID:31904504
- VPS24: null, homozygous diploid, systematic mutation set, cobalt sensitive relative to wt PMID:31904504
- RAD9: null, homozygous diploid, systematic mutation set, cobalt sensitive relative to wt PMID:31904504
- POP2: null, homozygous diploid, systematic mutation set, cobalt sensitive relative to wt PMID:31904504
- NPT1: null, homozygous diploid, systematic mutation set, cobalt sensitive relative to wt PMID:31904504
- WHI5: null, homozygous diploid, systematic mutation set, cobalt sensitive relative to wt PMID:31904504
- FRE8: null, homozygous diploid, systematic mutation set, cobalt sensitive relative to wt PMID:31904504
- VPS13: null, homozygous diploid, systematic mutation set, cobalt sensitive relative to wt PMID:31904504
- VPS9 (guanine nucleotide exchange factor VPS9): null, homozygous diploid, systematic mutation set, cobalt sensitive relative to wt PMID:31904504
- IES6: null, homozygous diploid, systematic mutation set, cobalt sensitive relative to wt PMID:31904504
- YPL257W: null, homozygous diploid, systematic mutation set, cobalt sensitive relative to wt PMID:31904504
- DSK2: null, homozygous diploid, systematic mutation set, cobalt sensitive relative to wt PMID:31904504
- RPS6A: null, homozygous diploid, systematic mutation set, cobalt sensitive relative to wt PMID:31904504
- TSA1: null, homozygous diploid, systematic mutation set, cobalt sensitive relative to wt PMID:31904504
- LPL1: null, homozygous diploid, systematic mutation set, cobalt sensitive relative to wt PMID:31904504
- ADE12: null, homozygous diploid, systematic mutation set, cobalt sensitive relative to wt PMID:31904504
- TOM5: null, homozygous diploid, systematic mutation set, cobalt sensitive relative to wt PMID:31904504
- ENT4: null, homozygous diploid, systematic mutation set, cobalt sensitive relative to wt PMID:31904504
- YAP1: null, homozygous diploid, systematic mutation set, cobalt sensitive relative to wt PMID:31904504
- EPS1: null, homozygous diploid, systematic mutation set, cobalt sensitive relative to wt PMID:31904504
- TLG2: null, homozygous diploid, systematic mutation set, cobalt sensitive relative to wt PMID:31904504
- CNB1: null, homozygous diploid, systematic mutation set, cobalt sensitive relative to wt PMID:31904504
- SGO1 (Sgo1p): null, homozygous diploid, systematic mutation set, cobalt sensitive relative to wt PMID:31904504
- VMA3: null, homozygous diploid, systematic mutation set, cobalt sensitive relative to wt PMID:31904504
- VMA5: null, homozygous diploid, systematic mutation set, cobalt sensitive relative to wt PMID:31904504
- VPS3: null, homozygous diploid, systematic mutation set, cobalt sensitive relative to wt PMID:31904504
- AFT1: null, homozygous diploid, systematic mutation set, cobalt sensitive relative to wt PMID:31904504
- BUD14: null, homozygous diploid, systematic mutation set, cobalt sensitive relative to wt PMID:31904504
- ARV1: null, homozygous diploid, systematic mutation set, cobalt sensitive relative to wt PMID:31904504
- VPS4: null, homozygous diploid, systematic mutation set, cobalt sensitive relative to wt PMID:31904504
- IRC14: null, homozygous diploid, systematic mutation set, cobalt sensitive relative to wt PMID:31904504
- DEG1: null, homozygous diploid, systematic mutation set, cobalt sensitive relative to wt PMID:31904504
- YLR374C: null, homozygous diploid, systematic mutation set, cobalt sensitive relative to wt PMID:31904504
- UBC7: null, homozygous diploid, systematic mutation set, cobalt sensitive relative to wt PMID:31904504
- SPG3: null, homozygous diploid, systematic mutation set, cobalt sensitive relative to wt PMID:31904504
- PEX29: null, homozygous diploid, systematic mutation set, cobalt sensitive relative to wt PMID:31904504
- PGD1: null, homozygous diploid, systematic mutation set, cobalt sensitive relative to wt PMID:31904504
- COT1: null, homozygous diploid, systematic mutation set, cobalt sensitive relative to wt PMID:31904504
- SWI3: null, homozygous diploid, systematic mutation set, cobalt sensitive relative to wt PMID:31904504
- PHO80: null, homozygous diploid, systematic mutation set, cobalt sensitive relative to wt PMID:31904504
- SRN2: null, homozygous diploid, systematic mutation set, cobalt sensitive relative to wt PMID:31904504
- SNF1: null, homozygous diploid, systematic mutation set, cobalt sensitive relative to wt PMID:31904504
- VMA13: null, homozygous diploid, systematic mutation set, cobalt sensitive relative to wt PMID:31904504
- MRT4: null, homozygous diploid, systematic mutation set, cobalt sensitive relative to wt PMID:31904504
- UGO1: null, homozygous diploid, systematic mutation set, cobalt sensitive relative to wt PMID:31904504
- RRP6: null, homozygous diploid, systematic mutation set, cobalt sensitive relative to wt PMID:31904504
- SAC3: null, homozygous diploid, systematic mutation set, cobalt sensitive relative to wt PMID:31904504
- VRP1: null, homozygous diploid, systematic mutation set, cobalt sensitive relative to wt PMID:31904504
- ALG5 (dolichyl-phosphate beta-glucosyltransferase): null, homozygous diploid, systematic mutation set, cobalt sensitive relative to wt PMID:31904504
- YOR062C: null, homozygous diploid, systematic mutation set, cobalt sensitive relative to wt PMID:31904504
- CKB2: null, homozygous diploid, systematic mutation set, cobalt sensitive relative to wt PMID:31904504
- TCB1: null, homozygous diploid, systematic mutation set, cobalt sensitive relative to wt PMID:31904504
- RPS0B: null, homozygous diploid, systematic mutation set, cobalt sensitive relative to wt PMID:31904504
- SWI6: null, classical genetics PMID:32859590
- SGS1: null, homozygous diploid, systematic mutation set, cobalt sensitive relative to wt PMID:31904504
- VPS5: null, homozygous diploid, systematic mutation set, cobalt sensitive relative to wt PMID:31904504
- RPL20B: null, homozygous diploid, systematic mutation set, cobalt sensitive relative to wt PMID:31904504
- LAA1: null, homozygous diploid, systematic mutation set, cobalt sensitive relative to wt PMID:31904504
- YOR331C: null, homozygous diploid, systematic mutation set, cobalt sensitive relative to wt PMID:31904504
- RPL6A: null, homozygous diploid, systematic mutation set, cobalt sensitive relative to wt PMID:31904504
- RRD2: null, homozygous diploid, systematic mutation set, cobalt sensitive relative to wt PMID:31904504
- BRO1: null, homozygous diploid, systematic mutation set, cobalt sensitive relative to wt PMID:31904504
- ADA2 (chromatin-binding transcription regulator ADA2): null, homozygous diploid, systematic mutation set, cobalt sensitive relative to wt PMID:31904504
- PEP3: null, homozygous diploid, systematic mutation set, cobalt sensitive relative to wt PMID:31904504
- COG1: null, homozygous diploid, systematic mutation set, cobalt sensitive relative to wt PMID:31904504
- UBX2: null, homozygous diploid, systematic mutation set, cobalt sensitive relative to wt PMID:31904504
- TRP1: null, homozygous diploid, systematic mutation set, cobalt sensitive relative to wt PMID:31904504
- MNN11: null, homozygous diploid, systematic mutation set, cobalt sensitive relative to wt PMID:31904504
- MRS4: null, homozygous diploid, systematic mutation set, cobalt sensitive relative to wt PMID:31904504
- VPS60: null, homozygous diploid, systematic mutation set, cobalt sensitive relative to wt PMID:31904504
- RCY1: null, large-scale survey PMID:10407277; null, homozygous diploid, systematic mutation set, cobalt sensitive relative to wt PMID:31904504
- GCN1: null, homozygous diploid, systematic mutation set, cobalt sensitive relative to wt PMID:31904504
- CSF1 (Csf1p): null, homozygous diploid, systematic mutation set, cobalt sensitive relative to wt PMID:31904504
- URE2: null, homozygous diploid, systematic mutation set, cobalt sensitive relative to wt PMID:31904504
- YBL083C: null, homozygous diploid, systematic mutation set, cobalt sensitive relative to wt PMID:31904504
- GAL2: null, homozygous diploid, systematic mutation set, cobalt sensitive relative to wt PMID:31904504
- RAD57: null, homozygous diploid, systematic mutation set, cobalt sensitive relative to wt PMID:31904504
- FRA1: null, homozygous diploid, systematic mutation set, cobalt sensitive relative to wt PMID:31904504
- HSP104: null, homozygous diploid, systematic mutation set, cobalt sensitive relative to wt PMID:31904504
- SNU66: null, homozygous diploid, systematic mutation set, cobalt sensitive relative to wt PMID:31904504
- SOL4: null, homozygous diploid, systematic mutation set, cobalt sensitive relative to wt PMID:31904504
- YLR162W: overexpression, classical genetics PMID:22654166
- VPS45: null, homozygous diploid, systematic mutation set, cobalt sensitive relative to wt PMID:31904504
- VPH1: null, homozygous diploid, systematic mutation set, cobalt sensitive relative to wt PMID:31904504
- DAP1: null, homozygous diploid, systematic mutation set, cobalt sensitive relative to wt PMID:31904504
- HDA3: null, homozygous diploid, systematic mutation set, cobalt sensitive relative to wt PMID:31904504
- MTG2: null, homozygous diploid, systematic mutation set, cobalt sensitive relative to wt PMID:31904504
- UBP1: null, homozygous diploid, systematic mutation set, cobalt sensitive relative to wt PMID:31904504
- RPL29: null, homozygous diploid, systematic mutation set, cobalt sensitive relative to wt PMID:31904504
- CNM67: null, homozygous diploid, systematic mutation set, cobalt sensitive relative to wt PMID:31904504
- CAM1 (translation elongation factor EF1B gamma): null, homozygous diploid, systematic mutation set, cobalt sensitive relative to wt PMID:31904504
- YKL118W: null, homozygous diploid, systematic mutation set, cobalt sensitive relative to wt PMID:31904504
- BUL1: null, homozygous diploid, systematic mutation set, cobalt sensitive relative to wt PMID:31904504
- VPS16: null, homozygous diploid, systematic mutation set, cobalt sensitive relative to wt PMID:31904504

Parent terms: is a resistance to chemicals: decreased
